Organism: Dictyostelium discoideum
Source: Gene Ontology annotations
Aspect: biological process
Evidence codes: IEA electronic annotation; IMP mutant phenotype; ISS sequence or structural similarity

Genes annotated directly (4):
- DDB_G0269332 (cation diffusion facilitator family protein): involved in, IEA
- DDB_G0282067 (cation diffusion facilitator family protein): acts upstream of or within, ISS | involved in, IMP PMID:30404827
- DDB_G0283629 (cation diffusion facilitator family protein): acts upstream of or within, ISS | involved in, IMP PMID:30404827
- DDB_G0291141 (cation diffusion facilitator family protein): acts upstream of or within, ISS | involved in, IEA

Further genes annotated to more specific terms (7):
- DDB_G0273809
- DDB_G0281921
- zntD
- zntB
- DDB_G0271672
- zntC
- DDB_G0273091

GO term: zinc ion transport
The directed movement of zinc (Zn II) ions into, out of or within a cell, or between cells, by means of some agent such as a transporter or pore.
Identifier: GO:0006829
Synonyms: zinc II ion transport; zinc transport
Parent terms: is a transition metal ion transport
Child terms with annotated genes: zinc ion transmembrane transport (11)
